ZNF461
Homo sapiens, miEAA, miRTarBase mature

microRNAs (6):
- hsa-miR-3914
- hsa-miR-7152-3p
- hsa-miR-3663-5p
- hsa-miR-6824-3p
- hsa-miR-6764-3p
- hsa-miR-335-5p
